# skeletal system development

Organism: Danio rerio
Source: ZFIN single-gene phenotypes, by affected structure or process
Aspect: biological process

The process whose specific outcome is the progression of the skeleton over time, from its formation to the mature structure. The skeleton is the bony framework of the body in vertebrates (endoskeleton) or the hard outer envelope of insects (exoskeleton or dermoskeleton).

Genes whose perturbation gives this phenotype (34):
- bmp1a (bone morphogenetic protein 1a): (quality) bmp1a<t31169> (TU) ZDB-PUB-060606-1
- ext2 (exostosin glycosyltransferase 2): (disrupted) ext2<to273b/to273b> ZDB-PUB-080728-16
- ptch2 (patched 2): (disrupted) ptch2<tc294z/tc294z> ZDB-PUB-080519-2
- slc35b2 (solute carrier family 35 member B2): (disrupted) slc35b2<to14mx/to14mx> ZDB-PUB-080728-16
- unm_t30955: (quality) unm_t30955<t30955> (TU) ZDB-PUB-060606-1
- unm_t31022: (quality) unm_t31022<t31022> (TU) ZDB-PUB-060606-1
- unm_t31023: (quality) unm_t31023<t31023> (TU) ZDB-PUB-060606-1
- unm_t31098: (quality) unm_t31098<t31098> (TU) ZDB-PUB-060606-1
- unm_t31099: (quality) unm_t31099<t31099> (TU) ZDB-PUB-060606-1
- unm_t31143: (quality) unm_t31143<t31143> (TU) ZDB-PUB-060606-1
- unm_t31144: (quality) unm_t31144<t31144> (TU) ZDB-PUB-060606-1
- unm_t31146: (quality) unm_t31146<t31146> (TU) ZDB-PUB-060606-1
- unm_t31148: (quality) unm_t31148<t31148> (TU) ZDB-PUB-060606-1
- unm_t31166: (quality) unm_t31166<t31166> (TU) ZDB-PUB-060606-1
- unm_t31167: (quality) unm_t31167<t31167> (TU) ZDB-PUB-060606-1
- unm_t31168: (quality) unm_t31168<t31168> (TU) ZDB-PUB-060606-1
- unm_t31243: (quality) unm_t31243<t31243> (TU) ZDB-PUB-060606-1
- unm_t31245: (quality) unm_t31245<t31245> (TU) ZDB-PUB-060606-1
- unm_t31246: (quality) unm_t31246<t31246> (TU) ZDB-PUB-060606-1
- unm_t31248: (quality) unm_t31248<t31248> (TU) ZDB-PUB-060606-1
- unm_t31252: (quality) unm_t31252<t31252> (TU) ZDB-PUB-060606-1
- unm_t31253: (quality) unm_t31253<t31253> (TU) ZDB-PUB-060606-1
- unm_t31254: (quality) unm_t31254<t31254> (TU) ZDB-PUB-060606-1
- unm_t31255: (quality) unm_t31255<t31255> (TU) ZDB-PUB-060606-1
- unm_t31258: (quality) unm_t31258<t31258> (TU) ZDB-PUB-060606-1
- unm_t31259: (quality) unm_t31259<t31259> (TU) ZDB-PUB-060606-1
- unm_t31261: (quality) unm_t31261<t31261> (TU) ZDB-PUB-060606-1
- unm_t31264: (quality) unm_t31264<t31264> (TU) ZDB-PUB-060606-1
- unm_t31268: (quality) unm_t31268<t31268> (TU) ZDB-PUB-060606-1
- unm_t31273: (quality) unm_t31273<t31273> (TU) ZDB-PUB-060606-1
- unm_t31393: (quality) unm_t31393<t31393> (TU) ZDB-PUB-060606-1
- unm_t31534: (quality) unm_t31534<t31534> (TU) ZDB-PUB-060606-1
- unm_t31535: (quality) unm_t31535<t31535> (TU) ZDB-PUB-060606-1
- unm_t31536: (quality) unm_t31536<t31536> (TU) ZDB-PUB-060606-1

Further genes annotated to more specific terms (203):
ocrl, cald1b, foxd3, myb, fzd8a, hen, alx1, htt, pcgf1, kat6a, fgf8a, colec11, jag1b, wnt4, lit, unm_th05d, sec23a, gba1, scfd1, psmb1, trpm7, dcn, foxe1, specc1lb, wls,
fzd6, unm_tx224, bmp3, lyset, kdm6a, vgll2a, slc10a7, gfpt1, itga5, wnt16, vdra, kcnk5b, nansa, boc, lrp4, uxs1, cnbpa, pnn, zic2b, unm_ty118a, unm_to259b, plod3, yap1, nolc1, nrarpa,
mab21l2, rpl13, ipmkb, apa, tp73, acvr2aa, gja1b, ewsr1a, stxbp1a, gcm2, gpc4, unm_ty22e, ip6k2a, gata3, gdf6a, sin3b, lef1, wdr43, jag1a, polr1a, ihha, b4galt7, thap11, runx2b, crispld2,
snord118a, fgfrl1a, dlx4b, pmm2, wnt3a, c1ql4l, shoc2, b3gat3, ccdc28b, rpz, col11a2, nfybb, fam20b, zic1, runx3, inka1a, pkd1a, pknox1.2, smchd1, gle1, ddb1, bptf, xylt1, kmt2d, auts2a,
ipo8, eif2ak3, unm_tc4, sec13, disc1, masp1, pos, nectin1a, cpsf4, rix, rnf2, crip2, wnt5b, ptch1, fgf3, satb2, sdc4, disp1, barx1, caspa, prdm1a, irx1a, unm_td207, bcl9, sox32,
tmem165, spp1, bmp5, furina, nek1, lrp5, wnt9a, zic2a, wnt11, tbx1, dynlt2b, zhi, msx1b, cyp26b1, msx1a, nsd2, bcl11ba, tinagl1, fryl, nr5a2, polr1c, ric1, stn, chd7, tgfb3,
fgfrl1b, mmp14a, stp_m365, rbms3, foxg1a, plcb3, chrna1, mmp14b, wrn, smad5, nkx3-2, unm_tv42b, dhrs9, mbtps1, phf8, erc1b, matn1, unm_ti236, mkxa, loxl3b, col1a1a, msx3, gnptab, edn1, shox,
pdgfra, dcaf7, sufu, ntn1a, sox9a, unm_tu259, dlx5a, hyd, fgf20a, creb3l2, ugdh, enpp2, foxi1, unm_to119e, rerea, selenoh, mir27a, eftud2, unm_tl205, tfap2a, polr1d, dnmt1, unm_tx239, lpar1, sp7,
sec24d, hmgcs1, pls3

Identifier: GO:0001501
Synonyms: skeletal development
Parent terms: is a system development; is a animal gross anatomical part developmental process
Child terms with annotated genes: skeletal system morphogenesis (131); embryonic skeletal system development (108); cartilage development (99); bone development (37)
